Gene set: abnormality of the posterior hairline
Species: Homo sapiens
Database: Harmonizome dataset HPO Gene-Disease Associations
Description: An anomaly in the placement or shape of the hairline (trichion) on the back of the head (neck), that is, the border between skin on the back of the head that has head hair and that does not. (Human Phenotype Ontology, HP_0030141)
Link: http://compbio.charite.de/hpoweb/showterm?id=HP:0030141
Set type: phenotype
Association: gene-phenotype associations by mapping disease genes to disease phenotypes
Measurement: association by data aggregation

Genes (49):
- A2ML1 (alpha-2-macroglobulin like 1)
- ABCC9 (ATP binding cassette subfamily C member 9)
- ACTB (actin beta)
- ACTG1 (actin gamma 1)
- ALDOA (aldolase, fructose-bisphosphate A)
- ANKRD11 (ankyrin repeat domain 11)
- B3GAT3 (beta-1,3-glucuronyltransferase 3)
- BRAF (B-Raf proto-oncogene, serine/threonine kinase)
- CHRNG (cholinergic receptor nicotinic gamma subunit)
- CREBBP (CREB binding lysine acetyltransferase)
- EFNB1 (ephrin B1)
- EPHX1 (epoxide hydrolase 1)
- GDF3 (growth differentiation factor 3)
- GDF6 (growth differentiation factor 6)
- GNE (glucosamine (UDP-N-acetyl)-2-epimerase/N-acetylmannosamine kinase)
- HDAC8 (histone deacetylase 8)
- HNF1B (HNF1 homeobox B)
- IRX5 (iroquois homeobox 5)
- KAT6B (lysine acetyltransferase 6B)
- KCNJ8 (potassium inwardly rectifying channel subfamily J member 8)
- KRAS (KRas proto-oncogene, GTPase)
- LHX1 (LIM homeobox 1)
- LRP5 (LDL receptor related protein 5)
- MAP2K1 (mitogen-activated protein kinase kinase 1)
- MAP2K2 (mitogen-activated protein kinase kinase 2)
- MEOX1 (mesenchyme homeobox 1)
- NF1 (neurofibromin 1)
- NIPBL (NIPBL cohesin loading factor)
- NRAS (NRAS proto-oncogene, GTPase)
- PEPD (peptidase D)
- PHF8 (PHD finger protein 8)
- PTPN11 (protein tyrosine phosphatase non-receptor type 11)
- RAB3GAP1 (RAB3 GTPase activating protein catalytic subunit 1)
- RAB3GAP2 (RAB3 GTPase activating non-catalytic protein subunit 2)
- RAD21 (RAD21 cohesin complex component)
- RAF1 (Raf-1 proto-oncogene, serine/threonine kinase)
- RIT1 (Ras like without CAAX 1)
- SHOC2 (SHOC2 leucine rich repeat scaffold protein)
- SMC1A (structural maintenance of chromosomes 1A)
- SMC3 (structural maintenance of chromosomes 3)
- SOS1 (SOS Ras/Rac guanine nucleotide exchange factor 1)
- SPRED1 (sprouty related EVH1 domain containing 1)
- SRCAP (Snf2 related CREBBP activator protein)
- TBX6 (T-box transcription factor 6)
- TFAP2A (transcription factor AP-2 alpha)
- TMCO1 (transmembrane and coiled-coil domains 1)
- UBE2A (ubiquitin conjugating enzyme E2 A)
- WASHC5 (WASH complex subunit 5)
- ZDHHC15 (zDHHC palmitoyltransferase 15)
